GO term: transcription coactivator activity
Species: Macaca mulatta
Database: Gene Ontology annotations
Description: A transcription coregulator activity that activates or increases the transcription of specific gene sets via binding to a DNA-binding transcription factor at a specific genomic locus, either on its own or as part of a complex. Coactivators often act by altering chromatin structure and modifications. For example, one class of transcription coactivators modifies chromatin structure through covalent modification of histones. A second class remodels the conformation of chromatin in an ATP-dependent fashion. A third class modulates interactions of DNA-bound DNA-binding transcription factors with other transcription coregulators. A fourth class of coactivator activity is the bridging of a DNA-binding transcription factor to the general (basal) transcription machinery. The Mediator complex, which bridges sequence-specific DNA binding transcription factors and RNA polymerase, is also a transcription coactivator.
Identifier: GO:0003713
Synonyms: transcription co-activator activity
Parent terms: is a transcription coregulator activity
Aspect: molecular function
Evidence codes: IBA biological aspect of ancestor; IEA electronic annotation; ISS sequence or structural similarity

Genes annotated directly (6):
- BRCA1 (BRCA1 DNA repair associated): enables, IEA; ISS
- HIPK2 (homeodomain interacting protein kinase 2): contributes to, IBA; IEA
- HYAL2 (hyaluronidase 2): contributes to, IEA
- MED1 (mediator complex subunit 1): enables, IEA; ISS
- PPARGC1A (PPARG coactivator 1 alpha): enables, IEA; IBA; ISS
- WWOX (WW domain containing oxidoreductase): contributes to, IEA

Genes annotated directly: enables, IEA (137):
TAF12, CAMTA2, TRIM38, NUCKS1, KMT2E, ACTN1, DDX17, KAT6A, AATF, NPM1, TRIM5, TRIM27, TRIM13, NUP98, PARK7, TOX2, MED21, UBE3A, PSMC3IP, PTCHD1, RERE, PRKCB, CD274, TOX3, MED14,
TRIP4, PBXIP1, NCOA4, MMS19, KAT8, SRA1, TRIM21, SRCAP, BIRC2, TADA1, USP16, BRD8, TMF1, TAF6L, TSC22D1, KDM1A, ING4, LDB1, PAGE4, MED4, SIRT1, NOTCH1, TRIM15, NIBAN2, NOTCH2,
WNT3A, RELA, STING1, TAF11, ZBED1, TACC1, CPAP, CEBPZ, APEX1, BRD7, ACTN4, TRIM8, USP22, PKN1, XPC, TAF5L, ARID1A, RBPMS, WWTR1, CNOT6, ARID5B, SSBP3, HMGB2, RWDD1, TRIM22,
TADA3, KAT2A, NPAT, JADE1, DAZAP2, ZXDC, CCAR1, SNW1, MAK, TRIM72, ARL2BP, RUVBL1, TRIM28, PRMT2, BUD31, SMARCA2, BCL9, TP53BP1, IRF4, TRIM14, PUS1, LOC706216, GPS2, ARGLU1, ZIC3,
THRAP3, A0A5F7ZS53, DHX9, RAP2C, MED30, NOTCH4, ANKRD1, TRIM32, SMARCA4, CARM1, COPS5, BCL9L, MID2, UTF1, KAT2B, KAT5, TDRD3, ZFPM2, ACTN2, KAT6B, WWC1, ARRB1, PDLIM1, GMNC, APBB3,
TLE3, ATN1, LOC713490, VGLL2, MTDH, SLC30A9, RNF20, BCL3, TRIM37, KDM4C, PHF2, CCDC62

Genes annotated directly: enables, IBA; IEA (36):
A0A5F8AK74, BCL10, CITED2, CITED4, CRTC3, CTBP2, CTNNB1, DYRK1B, FHL5, HCFC1, JUP, LMO2, MAML1, MAML2, MAML3, MED12, MED13, MED13L, MED16, MED27, MTA1, MYOCD, MYSM1, NCOA7, NRIP1,
POU2AF2, PPARGC1B, RRP1B, SMARCB1, SS18, SUPT3H, SUPT7L, TADA2B, TRIM24, WBP2NL, ZMIZ2

Genes annotated directly: enables, IEA; IBA (24):
MRTFA, SERTAD2, CALCOCO1, NCOA1, SUB1, WBP2, CREBBP, EP300, MYCBP, NCOA3, NCOA2, NCOA6, TADA2A, ENY2, POU2AF1, SFR1, ZMIZ1, CBFB, MED6, MRTFB, ATXN7L3, DCAF6, YAP1, TGFB1I1

Genes annotated directly: enables, IBA (30):
SS18L1 TP53INP1 LMO3 PYGO1 PPRC1 CRTC1 LMO1 CRTC2 A0A5F8AHF5 LPIN3 CTBP1 LPIN2 CITED1 JMY ECD PYGO2 TCF20 LPIN1 CCDC124 MTA2 KMT2D DYRK1A SERTAD1 MED12L CDCA4
KMT2C TP53INP2 RRP1 EDF1 HCFC2
